microRNA set: negative regulation of cell development
Species: Mus musculus
Database: miEAA, miRPathDB GO Biological process mature

microRNAs (8):
- mmu-miR-135a-5p
- mmu-miR-135b-5p
- mmu-miR-23a-3p
- mmu-miR-23b-3p
- mmu-miR-3058-5p
- mmu-miR-511-5p
- mmu-miR-532-5p
- mmu-miR-582-5p
